Organism: Schizosaccharomyces pombe
Source: Gene Ontology annotations
Aspect: molecular function
Evidence codes: IBA biological aspect of ancestor; IEA electronic annotation; IMP mutant phenotype

Genes annotated directly (2):
- fio1 (Fe transporter/Cu oxidase Fio1): enables, IMP (part of iron ion import across plasma membrane) PMID:8995275; IBA
- fxn1 (frataxin): enables, IEA

GO term: ferroxidase activity
Catalysis of the reaction: 4 Fe2+ + 4 H+ + O2 = 4 Fe3+ + 2 H2O.
Identifier: GO:0004322
Parent terms: is a oxidoreductase activity, acting on metal ions, oxygen as acceptor
